# PD228062

Organism: Homo sapiens
Source: Probes & Drugs

Targets (4):
- HTT (huntingtin): biochemical pActivity 4.5
- KMT2A (lysine methyltransferase 2A): biochemical pActivity 5.0
- MAPT (microtubule associated protein tau): biochemical pActivity 5.35
- MEN1 (menin 1): biochemical pActivity 5.0
